GO term: negative regulation of sodium ion transport
Species: Homo sapiens
Database: Gene Ontology annotations
Description: Any process that decreases the frequency, rate or extent of the directed movement of sodium ions (Na+) into, out of or within a cell, or between cells, by means of some agent such as a transporter or pore.
Identifier: GO:0010766
Parent terms: is a regulation of sodium ion transport; is a negative regulation of monoatomic ion transport
Regulates: negatively regulates sodium ion transport
Child terms with annotated genes: negative regulation of sodium ion transmembrane transport (11)
Aspect: biological process
Evidence codes: IDA direct assay; IEA electronic annotation; ISS sequence or structural similarity

Genes annotated directly (4):
- NEDD4L (NEDD4 like E3 ubiquitin protein ligase): involved in, IEA
- WNK4 (WNK lysine deficient protein kinase 4): involved in, ISS; IEA
- NEDD4 (NEDD4 E3 ubiquitin protein ligase): involved in, IDA PMID:10642508; IEA
- WNK1 (WNK lysine deficient protein kinase 1): involved in, ISS

Further genes annotated to more specific terms (10):
STK39, MIR448, COMMD1, MIR192, CAMK2D, PRKCE, OSR1, AGT, MIR24-1, PCSK9
